# epididymitis

Organism: Homo sapiens
Source: Rat Genome Database disease ontology annotations
Evidence codes: IAGP association of genotype and phenotype; ISO sequence orthology

Inflammation of the EPIDIDYMIS. Its clinical features include enlarged epididymis, a swollen SCROTUM; PAIN; PYURIA; and FEVER. It is usually related to infections in the URINARY TRACT, which likely spread to the EPIDIDYMIS through either the VAS DEFERENS or the lymphatics of the SPERMATIC CORD.

Genes annotated directly (4):
- ABCA4 (ATP binding cassette subfamily A member 4): IAGP from ClinVar PMID:11017087
- IL1B (interleukin 1 beta): ISO PMID:29311626
- IL6 (interleukin 6): ISO PMID:29311626
- TNF (tumor necrosis factor): ISO PMID:29311626

Identifier: DOID:9402
Synonyms: epididymitides
Parent terms: is a epididymis disease
